Structure: choroidal fissure
Species: Danio rerio
Database: Alliance of Genome Resources curated wild-type expression
Description: The narrow cleft along the medial wall of the lateral ventricle along the margins of which the choroid plexus is attached; it lies between the upper surface of the thalamus and lateral edge of the fornix in the central part of the ventricle and between the terminal stria and fimbria hippocampi in the inferior horn.
Identifier: ZFA:0001075
Synonyms: choroidal fissures
Parent terms: is a anatomical entity; is a anatomical space; part of brain
Aspect: zebrafish anatomy

Genes expressed here (38):
- dhrs3a (dehydrogenase/reductase 3a): (Pharyngula:Prim-25, RNA in situ); (Pharyngula:Prim-15, RNA in situ)
- tjp1a (tight junction protein 1a): (Pharyngula:Prim-25, RNA in situ); (Pharyngula:Prim-15, RNA in situ); 3 more
- tln1 (talin 1): (Pharyngula:Prim-15, RNA in situ); (Pharyngula:Prim-25, RNA in situ)
- enc3 (ectodermal-neural cortex 3): (Pharyngula:Prim-15, RNA in situ); (Pharyngula:Prim-25, RNA in situ)
- emx2 (empty spiracles homeobox 2): (Segmentation:20-25 somites, RNA in situ); (Pharyngula:Prim-25, RNA in situ); 5 more
- tead3a (TEA domain family member 3 a): (Pharyngula:Prim-25, RNA in situ); (Pharyngula:Prim-15, RNA in situ)
- fgfr1b (fibroblast growth factor receptor 1b): (Pharyngula:Prim-15, RNA in situ); (Pharyngula:Prim-25, RNA in situ)
- fgfr4 (fibroblast growth factor receptor 4): (Pharyngula:Prim-5, RNA in situ) PMID:23850987
- sema4c (sema domain, immunoglobulin domain (Ig), transmembrane domain (TM) and short cytoplasmic domain, (semaphorin) 4C): (Pharyngula:Prim-5, RNA in situ); (Segmentation:26+ somites, RNA in situ); 1 more
- fam43a (family with sequence similarity 43 member A): (Pharyngula:Prim-25, RNA in situ); (Pharyngula:Prim-15, RNA in situ)
- pdgfra (platelet-derived growth factor receptor, alpha polypeptide): (Pharyngula:Prim-15, RNA in situ); (Pharyngula:Prim-5, RNA in situ); 3 more
- lmo4la (LIM domain only 4-like a): (Pharyngula:Prim-5, RNA in situ); (Segmentation:26+ somites, RNA in situ); 1 more
- impdh1a (inosine monophosphate dehydrogenase 1a): (Hatching:Long-pec, RNA in situ); (Pharyngula:High-pec, RNA in situ)
- itga5 (integrin subunit alpha 5): (Segmentation:20-25 somites, RNA in situ); (Pharyngula:Prim-5, RNA in situ); 3 more
- ndrg2 (NDRG family member 2): (Pharyngula:Prim-15, RNA in situ); (Pharyngula:Prim-25, RNA in situ)
- nid2a (nidogen 2a (osteonidogen)): (Segmentation:20-25 somites, RNA in situ); (Pharyngula:Prim-25, RNA in situ); 3 more
- ugt1b1 (UDP glucuronosyltransferase 1 family, polypeptide B1): (Pharyngula:Prim-15, RNA in situ); (Pharyngula:Prim-25, RNA in situ)
- igfbp7 (insulin like growth factor binding protein 7): (Hatching:Long-pec, RNA in situ); (Segmentation:26+ somites, RNA in situ); 5 more
- ackr3b (atypical chemokine receptor 3b): (Pharyngula:Prim-15, RNA in situ); (Pharyngula:Prim-25, RNA in situ)
- notch2 (notch receptor 2): (Pharyngula:Prim-15, RNA in situ); (Pharyngula:Prim-25, RNA in situ)
- rgmd (RGM domain family, member D): (Pharyngula:Prim-25, RNA in situ); (Pharyngula:High-pec, RNA in situ); 2 more
- ephb3a (eph receptor B3a): (Hatching:Long-pec, RNA in situ); (Pharyngula:High-pec, RNA in situ)
- gli1 (GLI family zinc finger 1): (Hatching:Long-pec, RNA in situ); (Pharyngula:High-pec, RNA in situ)
- asph (aspartate beta-hydroxylase): (Pharyngula:Prim-25, RNA in situ); (Pharyngula:Prim-15, RNA in situ)
- btg1 (BTG anti-proliferation factor 1): (Pharyngula:Prim-15, RNA in situ); (Pharyngula:Prim-25, RNA in situ); 3 more
- nxn (nucleoredoxin): (Pharyngula:Prim-25, RNA in situ); (Pharyngula:Prim-15, RNA in situ); 5 more
- hspa5 (heat shock protein family A (Hsp70) member 5): (Pharyngula:Prim-15, RNA in situ); (Pharyngula:Prim-25, RNA in situ)
- bmp6 (bone morphogenetic protein 6): (Pharyngula:High-pec, RNA in situ); (Pharyngula:Prim-15, RNA in situ); 2 more
- hmga2 (high mobility group AT-hook 2): (Pharyngula:High-pec, RNA in situ); (Pharyngula:Prim-25, RNA in situ); 5 more
- rorab (RAR-related orphan receptor A, paralog b): (Pharyngula:Prim-15, RNA in situ); (Pharyngula:Prim-25, RNA in situ)
- hspa12b (heat shock protein family A (Hsp70) member 12B): (Pharyngula:Prim-5, RNA in situ) PMID:16968741
- vsx1 (visual system homeobox 1 homolog, chx10-like): (Pharyngula:Prim-5, RNA in situ); (Pharyngula:High-pec, RNA in situ); 5 more
- pdia3 (protein disulfide isomerase family A, member 3): (Pharyngula:Prim-15, RNA in situ); (Pharyngula:Prim-25, RNA in situ)
- rassf8b (Ras association domain family member 8b): (Pharyngula:Prim-25, RNA in situ); (Pharyngula:Prim-15, RNA in situ)
- flrt1a (fibronectin leucine rich transmembrane protein 1a): (Hatching:Long-pec, RNA in situ); (Pharyngula:Prim-15, RNA in situ); 2 more
- gadd45ab (growth arrest and DNA damage inducible alpha b): (Segmentation:20-25 somites, RNA in situ); (Pharyngula:Prim-5, RNA in situ); 1 more
- gli2a (GLI family zinc finger 2a): (Pharyngula:High-pec, RNA in situ); (Pharyngula:Prim-15, RNA in situ); 2 more
- rlbp1a (retinaldehyde binding protein 1a): (Pharyngula:Prim-25, RNA in situ); (Pharyngula:High-pec, RNA in situ); 5 more
